# choroid plexus stroma

Organism: Mus musculus
Source: Alliance of Genome Resources curated wild-type expression
Aspect: anatomical structure

Genes expressed here (11):
- Aif1 (allograft inflammatory factor 1): (TS28, immunohistochemistry) PMID:27135602
- Col1a1 (collagen, type I, alpha 1): (TS23, immunohistochemistry) PMID:9880238
- Col1a2 (collagen, type I, alpha 2): (TS23, immunohistochemistry) PMID:9880238
- Cx3cr1 (C-X3-C motif chemokine receptor 1): (TS22, knock-in reporter) PMID:27135602; (TS28, knock-in reporter) PMID:27135602; 3 more
- Fgfr1 (fibroblast growth factor receptor 1): (TS20, immunohistochemistry) PMID:12644244
- Fgfr2 (fibroblast growth factor receptor 2): (TS23, immunohistochemistry) PMID:12644244; (TS20, immunohistochemistry) PMID:12644244; 1 more
- Fgfr3 (fibroblast growth factor receptor 3): (TS20, immunohistochemistry) PMID:12644244; (TS26, immunohistochemistry) PMID:12644244; 1 more
- Fgfr4 (fibroblast growth factor receptor 4): (TS20, immunohistochemistry) PMID:12644244
- Grb10 (growth factor receptor bound protein 10): (TS22, immunohistochemistry) PMID:12829789; (TS22, RNA in situ) PMID:12829789; 1 more
- Kdr (kinase insert domain protein receptor): (TS28, RNA in situ) PMID:7681362
- Serpinh1 (serine (or cysteine) peptidase inhibitor, clade H, member 1): (TS23, immunohistochemistry) PMID:9880238

Identifier: EMAPA:36609
Parent terms: part of choroid plexus
Child terms with annotated genes: 4th ventricle choroid plexus stroma (4); lateral ventricle choroid plexus stroma (4)
